# Leptin and adiponectin

Organism: Homo sapiens
Source: Harmonizome dataset WikiPathways Pathways 2024
Set type: pathway
Association: protein-pathway associations from curated pathways
Measurement: association by literature curation

Genes (10):
- ACACA (acetyl-CoA carboxylase alpha)
- ADIPOR2 (adiponectin receptor 2)
- PRKAB1 (protein kinase AMP-activated non-catalytic subunit beta 1)
- CPT1A (carnitine palmitoyltransferase 1A)
- LEP (leptin)
- PRKAG1 (protein kinase AMP-activated non-catalytic subunit gamma 1)
- ADIPOQ (adiponectin, C1Q and collagen domain containing)
- LEPR (leptin receptor)
- PRKAA1 (protein kinase AMP-activated catalytic subunit alpha 1)
- ADIPOR1 (adiponectin receptor 1)

Link: https://www.wikipathways.org/pathways/WP3934.html
